Pathway: Signaling by FGFR
Species: Rattus norvegicus
Database: Reactome, Enrichment Map gene sets
Identifier: 10184801
Note: members projected from human orthologs

Genes (78):
AC109542.1, Braf, Cbl, Fgf1, Fgf10, Fgf16, Fgf17, Fgf18, Fgf19, Fgf2, Fgf20, Fgf22, Fgf23, Fgf3, Fgf4, Fgf5, Fgf6, Fgf7, Fgf8, Fgf9, Fgfbp1, Fgfbp3, Fgfr1, Fgfr2, Fgfr3,
Fgfr4, Fgfrl1, Flrt1, Flrt2, Flrt3, Frs2, Frs3, Gab1, Galnt3, Gipc1, Grb2, Gtf2f1, Gtf2f2, Hnrnpa1, Hras, Kl, Klb, Kras, LOC120098305, Mapk1, Mapk3, Mknk1, Ncbp1, Ncbp2, Nras,
Pik3ca, Pik3r1, Plcg1, Polr2a, Polr2b, Polr2c, Polr2d, Polr2e, Polr2f, Polr2g, Polr2i, Polr2j, Ppp2ca, Ppp2cb, Ppp2r1a, Ptbp1, Ptpn11, Rps27a, Shc1, Sos1, Spred1, Spred2, Spry2, Src, Tgfbr3,
Ubb, Ubbl1, Ubc
